Compounds and their targets, Probes & Drugs
Organism: Homo sapiens
Each line gives the genes, then the name.

SCN3A (cellular pActivity 4.0) -> VIXOTRIGINE
SCN3A (cellular pActivity 6.43); SCN9A (cellular pActivity 5.15); SCN5A (cellular pActivity 5.52) -> Nav1.3 channel inhibitor 1
SCN3A (inhibitor; biochemical pActivity 8.96); SCN9A (inhibitor; biochemical pActivity 9.57) -> PF‐06526290
SCN4A (agonist) -> GRAYANOTOXIN III
SCN4A (biochemical pActivity 4.12; cellular pActivity 4.12); SCN8A (biochemical pActivity 4.54; cellular pActivity 4.54); SCN7A (cellular pActivity 7.36) -> PD192335
SCN4A (biochemical pActivity 4.6) -> PD191613
SCN4A (biochemical pActivity 4.6); SCN3A (biochemical pActivity 4.6) -> PD191606
SCN4A (biochemical pActivity 4.64); PLAU (inhibitor) -> PD006078
SCN4A (biochemical pActivity 4.68); SCN9A (biochemical pActivity 4.64); SCN3A (biochemical pActivity 4.8) -> PD191599
SCN4A (biochemical pActivity 4.85); SCN3A (biochemical pActivity 4.92); SCN9A (biochemical pActivity 4.59) -> PD190211
SCN4A (biochemical pActivity 5.1) -> PD191580
SCN4A (biochemical pActivity 7.21; cellular pActivity 10.21); SCN5A (biochemical pActivity 6.55; cellular pActivity 9.55); SCN2A (biochemical pActivity 11.0) -> PD189253
SCN4A (biochemical pActivity 7.52) -> SAXITOXIN
SCN4A (cellular pActivity 4.26); EPHX2 (cellular pActivity 4.31) -> PD217525
SCN4A (cellular pActivity 6.7) -> PD181178
SCN4A (modulator) -> LANPERISONE
SCN5A (biochemical pActivity 4.1) -> DEFERASIROX
SCN5A (biochemical pActivity 4.49; cellular pActivity 4.5); SCN9A (biochemical pActivity 5.92; cellular pActivity 5.92) -> PD191750
SCN5A (biochemical pActivity 4.5); KCNH2 (biochemical pActivity 4.6); SCN9A (biochemical pActivity 6.6; cellular pActivity 6.6) -> PD190224
SCN5A (biochemical pActivity 4.52; cellular pActivity 4.52) -> PD189105
SCN5A (biochemical pActivity 4.54; cellular pActivity 4.54); KCNH2 (cellular pActivity 4.82); TRPC6 (cellular pActivity 6.7) -> PD192234
SCN5A (biochemical pActivity 4.57) -> PD192016
SCN5A (biochemical pActivity 4.57; cellular pActivity 4.57); KCNH2 (cellular pActivity 4.89); TRPC6 (cellular pActivity 7.52) -> PD192204
SCN5A (biochemical pActivity 4.58; cellular pActivity 4.58); SCN9A (biochemical pActivity 5.75; cellular pActivity 5.75); KCNH2 (cellular pActivity 4.96) -> PD190219
SCN5A (biochemical pActivity 4.59) -> AZD7507
SCN5A (biochemical pActivity 4.59; cellular pActivity 4.59); SCN9A (biochemical pActivity 6.62; cellular pActivity 6.61) -> PD190677
SCN5A (biochemical pActivity 4.61; cellular pActivity 4.61); SCN2A (biochemical pActivity 5.72; cellular pActivity 5.72) -> PD189290
SCN5A (biochemical pActivity 4.61; cellular pActivity 4.61); SCN9A (biochemical pActivity 6.55; cellular pActivity 6.55) -> PD191824
SCN5A (biochemical pActivity 4.62); KCNH2 (biochemical pActivity 4.68) -> PD191520
SCN5A (biochemical pActivity 4.62); SCN9A (biochemical pActivity 6.85) -> PD189694
SCN5A (biochemical pActivity 4.62; cellular pActivity 4.62); GYRA (biochemical pActivity 6.3); GYRB (biochemical pActivity 6.3) -> PD192352
SCN5A (biochemical pActivity 4.62; cellular pActivity 4.62); SCN9A (biochemical pActivity 5.79; cellular pActivity 5.79) -> PD192349
SCN5A (biochemical pActivity 4.63; cellular pActivity 4.62); SCN9A (biochemical pActivity 7.0; cellular pActivity 7.0) -> PD191901
SCN5A (biochemical pActivity 4.64; cellular pActivity 4.64); SCN9A (biochemical pActivity 6.18; cellular pActivity 6.18) -> PD192313
SCN5A (biochemical pActivity 4.65); SCN9A (biochemical pActivity 7.36) -> PD189681
SCN5A (biochemical pActivity 4.65; cellular pActivity 4.65); CYP2C9 (biochemical pActivity 5.87); SCN9A (biochemical pActivity 7.54; cellular pActivity 7.58) -> PD190824
SCN5A (biochemical pActivity 4.65; cellular pActivity 4.65); CYP2C9 (biochemical pActivity 7.41); SCN9A (biochemical pActivity 8.31; cellular pActivity 8.3) -> PD191124
SCN5A (biochemical pActivity 4.66); SCN9A (biochemical pActivity 7.52) -> PD191726
SCN5A (biochemical pActivity 4.68; cellular pActivity 4.68); SCN9A (biochemical pActivity 5.85; cellular pActivity 5.85) -> PD191991
SCN5A (biochemical pActivity 4.68; cellular pActivity 4.68); SCN9A (biochemical pActivity 6.23; cellular pActivity 6.23) -> PD191631
